Tick-borne encephalitis virus: curated Gene Ontology annotations
Source: UniProt-GOA
Evidence codes: IDA direct assay; IMP mutant phenotype

viral genome replication (biological process, GO:0019079)
- G4XII4 (Genome polyprotein): involved in, IDA PMID:22796133; involved in, IMP PMID:22796133
